Organism: Sus scrofa
Source: Gene Ontology annotations
Aspect: biological process
Evidence codes: IEA electronic annotation

Genes annotated directly (1):
- GAK (cyclin G associated kinase): involved in, IEA

Further genes annotated to more specific terms (1):
- HIP1R (huntingtin interacting protein 1 related)

GO term: regulation of clathrin coat assembly
Any process that modulates the frequency, rate or extent of clathrin coat assembly.
Identifier: GO:1905443
Synonyms: regulation of clathrin cage assembly
Parent terms: is a regulation of protein-containing complex assembly
Regulates: regulates clathrin coat assembly
Child terms with annotated genes: positive regulation of clathrin coat assembly (1)
